# chemical compound accumulation: increased (sedoheptulose 7-phosphate)

Organism: Saccharomyces cerevisiae S288C
Source: Saccharomyces Genome Database phenotype annotations

Genes whose perturbation gives this phenotype (3):
- ERG6 (sterol 24-C-methyltransferase): null, classical genetics, catechol (1.6mg/ml), >2-fold increase in the levels of sedoheptulose-7-phosphate in the null mutant treated with catechol PMID:38450166
- PFK1 (6-phosphofructokinase subunit alpha): null, classical genetics PMID:2965996
- PFK2 (6-phosphofructokinase subunit beta): null, classical genetics PMID:2965996

Parent terms: is a chemical compound accumulation: increased
